ribosomal small subunit biogenesis (GO:0042274)
Danio rerio, FishEnrichr library GO Biological Process GeneRIF Predicted zscore

Set type: genes predicted for the term from their co-expression with genes already linked to it

Genes (109):
fbl, cdx4, ybx1, ccnd1, aspm, asb11, ddx39ab, ctcf, ruvbl2, gpc4, arf1, naa10, tbx16, apela, elavl1a, ezh2, ajuba, vox, cnot8, ror2, pes1, her7, cdk9, plrg1, gar1,
pou5f3, prmt6, dtl, foxh1, bmp2b, hcfc1a, metap2b, sox19a, prim1, hdac1, snai1a, dkc1, slc16a1b, esco2, her5, uhrf1, slc43a1a, sp5l, ttk, mych, ncaph, polr1c, mapk14a, dvl2, actl6a,
cdt1, dhx16, stm, hspb1, sfrp1a, snw1, nipblb, nolc1, wdr36, polr1d, smad5, nusap1, rap1aa, cyp26a1, cdc25b, eif4ebp3l, ddx27, vrtn, wee1, pcna, nop10, polm, carm1, hells, nucleolin,
ruvbl1, panx1a, foxi1, vgll4l, sae1, selenoh, mthfd1b, brd2a, gdf3, utp25, larp7, cenpw, avd, prps1a, tp53, tdgf1, pip5k1aa, etv4, smyd5, ssrp1a, dhfr, lbr, sox3, tor1, smarca4a,
smo, ccne1, rarab, rac1a, id1, snu13b, cdk2, gspt1l, aurka
